# TG(18:1(11Z)/20:2n6/22:5(4Z,7Z,10Z,13Z,16Z))

Organism: Homo sapiens
Source: Harmonizome dataset HMDB Metabolites of Enzymes
Set type: metabolite
Association: protein-metabolite associations by manual literature curation
Measurement: association by literature curation

Genes (34):
APOA1, APOA4, APOA5, APOB, APOC3, APOE, CD36, CEL, CES1, CETP, CPT1A, CPT1B, CPT2, DGAT1, DGAT2, LIPA, LIPC, LIPE, LIPF, LIPG, LPL, MGLL, MOGAT1, MOGAT2, MOGAT3,
MTTP, P4HB, PLB1, PNLIP, PNLIPRP1, PNLIPRP2, PNPLA3, PNPLA4, SLC27A1

Link: http://www.hmdb.ca/metabolites/HMDB49442
